arthritis; osteoarthritis
Homo sapiens, Harmonizome dataset GAD Gene-Disease Associations

Set type: disease
Association: gene-disease associations curated from genetic association studies
Measurement: genetic association by data aggregation from genome-wide association and other genetic association studies

Genes (13):
CYP2D6, IL4, IL6, IL1A, IL12A, GSTP1, GSTM1, TP53, LTA, GSTT1, IL1B, IL10, TNF
